GO term: regulation of Cdc42 protein signal transduction
Species: Sus scrofa
Database: Gene Ontology annotations
Description: Any process that modulates the frequency, rate or extent of Cdc42 protein signal transduction.
Identifier: GO:0032489
Parent terms: is a regulation of Rho protein signal transduction
Regulates: regulates Cdc42 protein signal transduction
Aspect: biological process
Evidence codes: IBA biological aspect of ancestor; IEA electronic annotation

Genes annotated directly (1):
- ARHGEF16 (Rho guanine nucleotide exchange factor 16): involved in, IBA; IEA

Genes annotated directly: involved in, IEA (5):
ABCA1, ABL1, NRP1, APOE, APOC3
